microRNA set: MAPK cascade (GO:0000165)
Species: Homo sapiens
Database: miEAA, GO Annotations indirect mature

microRNAs (1141):
hsa-let-7a-3p, hsa-let-7a-5p, hsa-let-7b-3p, hsa-let-7b-5p, hsa-let-7c-3p, hsa-let-7c-5p, hsa-let-7d-5p, hsa-let-7e-5p, hsa-let-7f-1-3p, hsa-let-7f-2-3p, hsa-let-7f-5p, hsa-let-7g-3p, hsa-let-7g-5p, hsa-let-7i-3p, hsa-let-7i-5p, hsa-miR-1-3p, hsa-miR-100-3p, hsa-miR-100-5p, hsa-miR-101-3p, hsa-miR-101-5p, hsa-miR-103a-2-5p, hsa-miR-103a-3p, hsa-miR-106a-5p, hsa-miR-106b-5p, hsa-miR-107,
hsa-miR-10a-3p, hsa-miR-10a-5p, hsa-miR-10b-3p, hsa-miR-10b-5p, hsa-miR-1178-3p, hsa-miR-1178-5p, hsa-miR-1182, hsa-miR-1185-1-3p, hsa-miR-1185-2-3p, hsa-miR-1193, hsa-miR-1199-3p, hsa-miR-1207-5p, hsa-miR-122-5p, hsa-miR-1224-3p, hsa-miR-1226-3p, hsa-miR-1226-5p, hsa-miR-1227-5p, hsa-miR-1229-3p, hsa-miR-122b-5p, hsa-miR-1231, hsa-miR-1233-5p, hsa-miR-1236-3p, hsa-miR-1237-3p, hsa-miR-1237-5p, hsa-miR-1238-3p,
hsa-miR-124-3p, hsa-miR-124-5p, hsa-miR-1245a, hsa-miR-1247-3p, hsa-miR-1248, hsa-miR-1249-5p, hsa-miR-1250-3p, hsa-miR-1253, hsa-miR-125a-3p, hsa-miR-125a-5p, hsa-miR-125b-5p, hsa-miR-126-3p, hsa-miR-126-5p, hsa-miR-1266-3p, hsa-miR-1268a, hsa-miR-1268b, hsa-miR-127-5p, hsa-miR-1271-5p, hsa-miR-1275, hsa-miR-1277-3p, hsa-miR-1277-5p, hsa-miR-128-1-5p, hsa-miR-128-2-5p, hsa-miR-128-3p, hsa-miR-1281,
hsa-miR-1288-5p, hsa-miR-1289, hsa-miR-129-1-3p, hsa-miR-129-2-3p, hsa-miR-129-5p, hsa-miR-1291, hsa-miR-1293, hsa-miR-1294, hsa-miR-1295b-3p, hsa-miR-1296-3p, hsa-miR-1296-5p, hsa-miR-1299, hsa-miR-1301-3p, hsa-miR-1303, hsa-miR-1304-3p, hsa-miR-1304-5p, hsa-miR-1305, hsa-miR-1307-3p, hsa-miR-130a-3p, hsa-miR-130b-5p, hsa-miR-132-3p, hsa-miR-1321, hsa-miR-1324, hsa-miR-133b, hsa-miR-134-5p,
hsa-miR-135a-5p, hsa-miR-135b-5p, hsa-miR-138-2-3p, hsa-miR-138-5p, hsa-miR-139-5p, hsa-miR-140-3p, hsa-miR-140-5p, hsa-miR-141-3p, hsa-miR-142-3p, hsa-miR-142-5p, hsa-miR-143-3p, hsa-miR-144-3p, hsa-miR-145-5p, hsa-miR-1468-3p, hsa-miR-146a-5p, hsa-miR-147a, hsa-miR-148a-3p, hsa-miR-148a-5p, hsa-miR-148b-3p, hsa-miR-149-3p, hsa-miR-149-5p, hsa-miR-151a-5p, hsa-miR-151b, hsa-miR-152-3p, hsa-miR-152-5p,
hsa-miR-153-5p, hsa-miR-1538, hsa-miR-154-5p, hsa-miR-155-5p, hsa-miR-15a-5p, hsa-miR-15b-3p, hsa-miR-15b-5p, hsa-miR-16-1-3p, hsa-miR-16-2-3p, hsa-miR-16-5p, hsa-miR-17-3p, hsa-miR-17-5p, hsa-miR-181a-5p, hsa-miR-181b-5p, hsa-miR-181c-5p, hsa-miR-181d-5p, hsa-miR-182-3p, hsa-miR-182-5p, hsa-miR-1827, hsa-miR-183-5p, hsa-miR-184, hsa-miR-185-5p, hsa-miR-186-3p, hsa-miR-186-5p, hsa-miR-187-3p,
hsa-miR-188-3p, hsa-miR-188-5p, hsa-miR-18a-3p, hsa-miR-18a-5p, hsa-miR-1908-3p, hsa-miR-1909-3p, hsa-miR-190a-3p, hsa-miR-191-5p, hsa-miR-1910-3p, hsa-miR-1910-5p, hsa-miR-1914-3p, hsa-miR-1914-5p, hsa-miR-1915-3p, hsa-miR-192-5p, hsa-miR-193a-3p, hsa-miR-193b-3p, hsa-miR-193b-5p, hsa-miR-194-3p, hsa-miR-194-5p, hsa-miR-195-3p, hsa-miR-195-5p, hsa-miR-196a-5p, hsa-miR-196b-3p, hsa-miR-196b-5p, hsa-miR-197-3p,
hsa-miR-1976, hsa-miR-198, hsa-miR-199a-3p, hsa-miR-199a-5p, hsa-miR-199b-3p, hsa-miR-199b-5p, hsa-miR-19a-3p, hsa-miR-19a-5p, hsa-miR-19b-1-5p, hsa-miR-19b-2-5p, hsa-miR-19b-3p, hsa-miR-200b-3p, hsa-miR-200c-3p, hsa-miR-200c-5p, hsa-miR-203a-3p, hsa-miR-203a-5p, hsa-miR-203b-3p, hsa-miR-204-3p, hsa-miR-204-5p, hsa-miR-205-5p, hsa-miR-2052, hsa-miR-2053, hsa-miR-206, hsa-miR-208a-5p, hsa-miR-208b-5p,
hsa-miR-20a-3p, hsa-miR-20a-5p, hsa-miR-20b-5p, hsa-miR-21-5p, hsa-miR-211-5p, hsa-miR-2113, hsa-miR-2117, hsa-miR-212-3p, hsa-miR-214-3p, hsa-miR-215-5p, hsa-miR-216a-3p, hsa-miR-216a-5p, hsa-miR-216b-3p, hsa-miR-216b-5p, hsa-miR-217-5p, hsa-miR-218-5p, hsa-miR-219b-3p, hsa-miR-221-3p, hsa-miR-222-3p, hsa-miR-222-5p, hsa-miR-223-3p, hsa-miR-223-5p, hsa-miR-224-5p, hsa-miR-2276-3p, hsa-miR-2276-5p,
hsa-miR-2278, hsa-miR-2355-5p, hsa-miR-2392, hsa-miR-23a-3p, hsa-miR-23b-3p, hsa-miR-24-3p, hsa-miR-2467-3p, hsa-miR-2467-5p, hsa-miR-25-3p, hsa-miR-25-5p, hsa-miR-2681-5p, hsa-miR-2682-5p, hsa-miR-26a-5p, hsa-miR-26b-5p, hsa-miR-27a-3p, hsa-miR-27b-3p, hsa-miR-28-5p, hsa-miR-2861, hsa-miR-2909, hsa-miR-296-3p, hsa-miR-296-5p, hsa-miR-297, hsa-miR-299-3p, hsa-miR-29a-3p, hsa-miR-29b-1-5p,
hsa-miR-29b-2-5p, hsa-miR-29b-3p, hsa-miR-300, hsa-miR-301a-3p, hsa-miR-302a-3p, hsa-miR-302a-5p, hsa-miR-302b-3p, hsa-miR-302b-5p, hsa-miR-302c-3p, hsa-miR-302c-5p, hsa-miR-302d-3p, hsa-miR-302d-5p, hsa-miR-302e, hsa-miR-3064-5p, hsa-miR-3074-5p, hsa-miR-30a-3p, hsa-miR-30a-5p, hsa-miR-30b-5p, hsa-miR-30c-1-3p, hsa-miR-30c-2-3p, hsa-miR-30c-5p, hsa-miR-30d-3p, hsa-miR-30d-5p, hsa-miR-30e-3p, hsa-miR-30e-5p,
hsa-miR-31-5p, hsa-miR-3115, hsa-miR-3119, hsa-miR-3121-3p, hsa-miR-3121-5p, hsa-miR-3123, hsa-miR-3124-3p, hsa-miR-3125, hsa-miR-3127-3p, hsa-miR-3128, hsa-miR-3129-5p, hsa-miR-3133, hsa-miR-3134, hsa-miR-3136-5p, hsa-miR-3139, hsa-miR-3140-3p, hsa-miR-3141, hsa-miR-3143, hsa-miR-3148, hsa-miR-3149, hsa-miR-3150b-3p, hsa-miR-3151-5p, hsa-miR-3152-5p, hsa-miR-3153, hsa-miR-3155a,
hsa-miR-3155b, hsa-miR-3157-5p, hsa-miR-3159, hsa-miR-3160-3p, hsa-miR-3160-5p, hsa-miR-3162-5p, hsa-miR-3163, hsa-miR-3165, hsa-miR-3166, hsa-miR-3170, hsa-miR-3173-3p, hsa-miR-3173-5p, hsa-miR-3175, hsa-miR-3179, hsa-miR-3180, hsa-miR-3180-3p, hsa-miR-3182, hsa-miR-3183, hsa-miR-3184-5p, hsa-miR-3185, hsa-miR-3190-3p, hsa-miR-3192-5p, hsa-miR-3196, hsa-miR-3197, hsa-miR-3198,
hsa-miR-3199, hsa-miR-32-3p, hsa-miR-32-5p, hsa-miR-3202, hsa-miR-320a-3p, hsa-miR-320b, hsa-miR-323a-3p, hsa-miR-323a-5p, hsa-miR-324-3p, hsa-miR-324-5p, hsa-miR-326, hsa-miR-328-5p, hsa-miR-329-3p, hsa-miR-329-5p, hsa-miR-330-3p, hsa-miR-330-5p, hsa-miR-335-3p, hsa-miR-335-5p, hsa-miR-339-5p, hsa-miR-33a-3p, hsa-miR-33a-5p, hsa-miR-33b-5p, hsa-miR-340-5p, hsa-miR-342-3p, hsa-miR-342-5p,
hsa-miR-346, hsa-miR-34a-3p, hsa-miR-34a-5p, hsa-miR-34b-3p, hsa-miR-34b-5p, hsa-miR-34c-5p, hsa-miR-3529-5p, hsa-miR-3606-3p, hsa-miR-3609, hsa-miR-361-3p, hsa-miR-3613-3p, hsa-miR-3614-3p, hsa-miR-3614-5p, hsa-miR-3619-5p, hsa-miR-362-3p, hsa-miR-3620-3p, hsa-miR-363-3p, hsa-miR-363-5p, hsa-miR-3646, hsa-miR-3649, hsa-miR-3650, hsa-miR-3652, hsa-miR-3659, hsa-miR-365a-3p, hsa-miR-3661,
hsa-miR-3662, hsa-miR-3664-3p, hsa-miR-3665, hsa-miR-3667-3p, hsa-miR-367-3p, hsa-miR-3671, hsa-miR-3672, hsa-miR-3674, hsa-miR-3677-5p, hsa-miR-3679-3p, hsa-miR-3680-5p, hsa-miR-3681-3p, hsa-miR-3684, hsa-miR-3686, hsa-miR-3688-3p, hsa-miR-3688-5p, hsa-miR-3689d, hsa-miR-3691-3p, hsa-miR-3692-3p, hsa-miR-3692-5p, hsa-miR-370-3p, hsa-miR-371a-3p, hsa-miR-372-3p, hsa-miR-373-3p, hsa-miR-374a-5p,
hsa-miR-375-3p, hsa-miR-376a-5p, hsa-miR-377-3p, hsa-miR-377-5p, hsa-miR-378a-3p, hsa-miR-378a-5p, hsa-miR-379-5p, hsa-miR-381-3p, hsa-miR-382-5p, hsa-miR-384, hsa-miR-3910, hsa-miR-3911, hsa-miR-3912-5p, hsa-miR-3914, hsa-miR-3916, hsa-miR-3919, hsa-miR-3924, hsa-miR-3925-5p, hsa-miR-3934-3p, hsa-miR-3934-5p, hsa-miR-3941, hsa-miR-3942-3p, hsa-miR-3944-5p, hsa-miR-3977, hsa-miR-409-3p,
hsa-miR-409-5p, hsa-miR-410-3p, hsa-miR-411-5p, hsa-miR-422a, hsa-miR-423-3p, hsa-miR-423-5p, hsa-miR-424-5p, hsa-miR-425-5p, hsa-miR-4251, hsa-miR-4257, hsa-miR-4259, hsa-miR-4260, hsa-miR-4261, hsa-miR-4264, hsa-miR-4267, hsa-miR-4270, hsa-miR-4271, hsa-miR-4276, hsa-miR-4279, hsa-miR-4284, hsa-miR-4287, hsa-miR-4288, hsa-miR-4289, hsa-miR-429, hsa-miR-4291,
hsa-miR-4292, hsa-miR-4294, hsa-miR-4297, hsa-miR-4300, hsa-miR-4302, hsa-miR-4306, hsa-miR-4309, hsa-miR-4311, hsa-miR-4314, hsa-miR-4316, hsa-miR-4317, hsa-miR-4318, hsa-miR-432-5p, hsa-miR-4320, hsa-miR-4325, hsa-miR-4328, hsa-miR-433-3p, hsa-miR-4330, hsa-miR-4421, hsa-miR-4426, hsa-miR-4430, hsa-miR-4432, hsa-miR-4433a-3p, hsa-miR-4433b-3p, hsa-miR-4434,
hsa-miR-4437, hsa-miR-4438, hsa-miR-4439, hsa-miR-4441, hsa-miR-4443, hsa-miR-4445-5p, hsa-miR-4447, hsa-miR-4451, hsa-miR-4456, hsa-miR-4464, hsa-miR-4467, hsa-miR-4468, hsa-miR-4469, hsa-miR-4472, hsa-miR-4474-3p, hsa-miR-4477a, hsa-miR-4477b, hsa-miR-448, hsa-miR-4480, hsa-miR-4481, hsa-miR-4483, hsa-miR-4484, hsa-miR-4485-5p, hsa-miR-4487, hsa-miR-4488,
hsa-miR-4490, hsa-miR-4491, hsa-miR-4492, hsa-miR-4493, hsa-miR-4495, hsa-miR-4498, hsa-miR-449a, hsa-miR-449b-5p, hsa-miR-449c-5p, hsa-miR-4503, hsa-miR-4504, hsa-miR-4505, hsa-miR-450a-2-3p, hsa-miR-4510, hsa-miR-4512, hsa-miR-4513, hsa-miR-4516, hsa-miR-4517, hsa-miR-4519, hsa-miR-451a, hsa-miR-451b, hsa-miR-452-3p, hsa-miR-452-5p, hsa-miR-4520-3p, hsa-miR-4524a-3p,
hsa-miR-4524a-5p, hsa-miR-4524b-5p, hsa-miR-4525, hsa-miR-4530, hsa-miR-4531, hsa-miR-4534, hsa-miR-4535, hsa-miR-4536-5p, hsa-miR-4537, hsa-miR-4540, hsa-miR-455-3p, hsa-miR-4632-3p, hsa-miR-4635, hsa-miR-4638-3p, hsa-miR-4638-5p, hsa-miR-4640-5p, hsa-miR-4643, hsa-miR-4644, hsa-miR-4646-5p, hsa-miR-4647, hsa-miR-4650-3p, hsa-miR-4651, hsa-miR-4652-3p, hsa-miR-4652-5p, hsa-miR-4657,
hsa-miR-4658, hsa-miR-4659a-5p, hsa-miR-4659b-5p, hsa-miR-466, hsa-miR-4662b, hsa-miR-4664-5p, hsa-miR-4665-5p, hsa-miR-4666a-3p, hsa-miR-4666b, hsa-miR-4668-3p, hsa-miR-4668-5p, hsa-miR-4672, hsa-miR-4674, hsa-miR-4677-3p, hsa-miR-4684-5p, hsa-miR-4685-3p, hsa-miR-4685-5p, hsa-miR-4686, hsa-miR-4688, hsa-miR-4689, hsa-miR-4691-3p, hsa-miR-4691-5p, hsa-miR-4694-5p, hsa-miR-4697-5p, hsa-miR-4698,
hsa-miR-4699-3p, hsa-miR-4699-5p, hsa-miR-4709-3p, hsa-miR-4710, hsa-miR-4711-3p, hsa-miR-4713-5p, hsa-miR-4716-3p, hsa-miR-4719, hsa-miR-4720-3p, hsa-miR-4720-5p, hsa-miR-4722-5p, hsa-miR-4723-3p, hsa-miR-4723-5p, hsa-miR-4725-3p, hsa-miR-4726-5p, hsa-miR-4728-5p, hsa-miR-4731-3p, hsa-miR-4731-5p, hsa-miR-4732-5p, hsa-miR-4735-5p, hsa-miR-4736, hsa-miR-4739, hsa-miR-4743-3p, hsa-miR-4743-5p, hsa-miR-4744,
hsa-miR-4745-3p, hsa-miR-4745-5p, hsa-miR-4747-5p, hsa-miR-4748, hsa-miR-4753-3p, hsa-miR-4754, hsa-miR-4756-5p, hsa-miR-4760-5p, hsa-miR-4761-5p, hsa-miR-4762-5p, hsa-miR-4763-3p, hsa-miR-4764-5p, hsa-miR-4768-5p, hsa-miR-4772-3p, hsa-miR-4774-5p, hsa-miR-4775, hsa-miR-4776-3p, hsa-miR-4779, hsa-miR-4782-5p, hsa-miR-4784, hsa-miR-4786-5p, hsa-miR-4789-3p, hsa-miR-4789-5p, hsa-miR-4795-3p, hsa-miR-4796-3p,
hsa-miR-4797-3p, hsa-miR-4797-5p, hsa-miR-4799-3p, hsa-miR-4799-5p, hsa-miR-4801, hsa-miR-483-3p, hsa-miR-483-5p, hsa-miR-484, hsa-miR-485-3p, hsa-miR-486-3p, hsa-miR-487b-3p, hsa-miR-488-3p, hsa-miR-492, hsa-miR-493-3p, hsa-miR-494-3p, hsa-miR-495-3p, hsa-miR-495-5p, hsa-miR-497-3p, hsa-miR-497-5p, hsa-miR-498-5p, hsa-miR-499a-3p, hsa-miR-5001-5p, hsa-miR-5002-5p, hsa-miR-5008-3p, hsa-miR-5010-3p,
hsa-miR-5010-5p, hsa-miR-5011-5p, hsa-miR-503-3p, hsa-miR-503-5p, hsa-miR-505-3p, hsa-miR-506-3p, hsa-miR-5087, hsa-miR-5088-5p, hsa-miR-5089-5p, hsa-miR-510-3p, hsa-miR-5100, hsa-miR-511-3p, hsa-miR-512-3p, hsa-miR-512-5p, hsa-miR-513a-3p, hsa-miR-513a-5p, hsa-miR-513c-3p, hsa-miR-513c-5p, hsa-miR-514a-5p, hsa-miR-514b-5p, hsa-miR-516a-5p, hsa-miR-516b-5p, hsa-miR-5187-3p, hsa-miR-518a-5p, hsa-miR-518d-5p,
hsa-miR-518e-5p, hsa-miR-518f-5p, hsa-miR-5190, hsa-miR-5191, hsa-miR-5192, hsa-miR-5193, hsa-miR-5194, hsa-miR-5195-3p, hsa-miR-5196-5p, hsa-miR-5197-3p, hsa-miR-5197-5p, hsa-miR-519a-5p, hsa-miR-519b-5p, hsa-miR-519c-5p, hsa-miR-519d-3p, hsa-miR-520a-3p, hsa-miR-520b-3p, hsa-miR-520c-3p, hsa-miR-520c-5p, hsa-miR-520d-3p, hsa-miR-520d-5p, hsa-miR-520e-3p, hsa-miR-520f-3p, hsa-miR-520g-3p, hsa-miR-520g-5p,
hsa-miR-520h, hsa-miR-522-5p, hsa-miR-523-5p, hsa-miR-524-5p, hsa-miR-526a-5p, hsa-miR-526b-3p, hsa-miR-539-5p, hsa-miR-541-3p, hsa-miR-541-5p, hsa-miR-542-3p, hsa-miR-542-5p, hsa-miR-543, hsa-miR-545-3p, hsa-miR-548a-3p, hsa-miR-548a-5p, hsa-miR-548aa, hsa-miR-548ab, hsa-miR-548ac, hsa-miR-548ad-5p, hsa-miR-548ae-3p, hsa-miR-548ae-5p, hsa-miR-548ah-3p, hsa-miR-548ah-5p, hsa-miR-548aj-3p, hsa-miR-548aj-5p,
hsa-miR-548ak, hsa-miR-548am-3p, hsa-miR-548am-5p, hsa-miR-548an, hsa-miR-548ao-5p, hsa-miR-548ap-3p, hsa-miR-548ap-5p, hsa-miR-548aq-3p, hsa-miR-548aq-5p, hsa-miR-548ar-3p, hsa-miR-548ar-5p, hsa-miR-548as-3p, hsa-miR-548as-5p, hsa-miR-548at-3p, hsa-miR-548at-5p, hsa-miR-548au-3p, hsa-miR-548au-5p, hsa-miR-548av-3p, hsa-miR-548av-5p, hsa-miR-548aw, hsa-miR-548ax, hsa-miR-548ay-3p, hsa-miR-548ay-5p, hsa-miR-548az-3p, hsa-miR-548az-5p,
hsa-miR-548b-3p, hsa-miR-548b-5p, hsa-miR-548bb-3p, hsa-miR-548bb-5p, hsa-miR-548c-3p, hsa-miR-548c-5p, hsa-miR-548d-3p, hsa-miR-548d-5p, hsa-miR-548e-3p, hsa-miR-548e-5p, hsa-miR-548f-3p, hsa-miR-548f-5p, hsa-miR-548g-3p, hsa-miR-548g-5p, hsa-miR-548h-3p, hsa-miR-548h-5p, hsa-miR-548i, hsa-miR-548j-3p, hsa-miR-548j-5p, hsa-miR-548k, hsa-miR-548l, hsa-miR-548n, hsa-miR-548o-5p, hsa-miR-548t-3p, hsa-miR-548t-5p,
hsa-miR-548u, hsa-miR-548w, hsa-miR-548x-3p, hsa-miR-548x-5p, hsa-miR-548y, hsa-miR-548z, hsa-miR-550a-3p, hsa-miR-552-3p, hsa-miR-5571-3p, hsa-miR-5571-5p, hsa-miR-5572, hsa-miR-558, hsa-miR-5581-3p, hsa-miR-5581-5p, hsa-miR-5582-3p, hsa-miR-5583-3p, hsa-miR-5584-5p, hsa-miR-5585-3p, hsa-miR-5587-5p, hsa-miR-5588-3p, hsa-miR-5588-5p, hsa-miR-5589-3p, hsa-miR-5589-5p, hsa-miR-559, hsa-miR-5590-3p,
hsa-miR-5590-5p, hsa-miR-5591-5p, hsa-miR-561-3p, hsa-miR-561-5p, hsa-miR-567, hsa-miR-5681a, hsa-miR-5683, hsa-miR-5684, hsa-miR-5687, hsa-miR-569, hsa-miR-5692b, hsa-miR-5692c, hsa-miR-5693, hsa-miR-5696, hsa-miR-5698, hsa-miR-5699-3p, hsa-miR-5700, hsa-miR-5703, hsa-miR-5706, hsa-miR-571, hsa-miR-573, hsa-miR-574-3p, hsa-miR-574-5p, hsa-miR-5787, hsa-miR-579-3p,
hsa-miR-581, hsa-miR-582-3p, hsa-miR-582-5p, hsa-miR-583, hsa-miR-585-3p, hsa-miR-586, hsa-miR-589-3p, hsa-miR-590-3p, hsa-miR-590-5p, hsa-miR-593-3p, hsa-miR-597-3p, hsa-miR-599, hsa-miR-603, hsa-miR-605-3p, hsa-miR-607, hsa-miR-6073, hsa-miR-6077, hsa-miR-608, hsa-miR-6081, hsa-miR-6083, hsa-miR-6086, hsa-miR-6090, hsa-miR-6126, hsa-miR-6127, hsa-miR-6129,
hsa-miR-613, hsa-miR-6130, hsa-miR-6133, hsa-miR-6134, hsa-miR-615-3p, hsa-miR-619-5p, hsa-miR-622, hsa-miR-624-3p, hsa-miR-624-5p, hsa-miR-625-3p, hsa-miR-625-5p, hsa-miR-627-3p, hsa-miR-627-5p, hsa-miR-629-3p, hsa-miR-631, hsa-miR-632, hsa-miR-633, hsa-miR-634, hsa-miR-640, hsa-miR-642a-3p, hsa-miR-642a-5p, hsa-miR-642b-3p, hsa-miR-642b-5p, hsa-miR-644a, hsa-miR-646,
hsa-miR-6499-3p, hsa-miR-6500-3p, hsa-miR-6504-3p, hsa-miR-6504-5p, hsa-miR-6506-5p, hsa-miR-6507-3p, hsa-miR-6507-5p, hsa-miR-6508-3p, hsa-miR-6509-5p, hsa-miR-6510-5p, hsa-miR-6511a-5p, hsa-miR-6512-3p, hsa-miR-6515-5p, hsa-miR-653-5p, hsa-miR-654-5p, hsa-miR-655-5p, hsa-miR-656-3p, hsa-miR-659-3p, hsa-miR-660-3p, hsa-miR-663a, hsa-miR-664b-3p, hsa-miR-670-3p, hsa-miR-671-5p, hsa-miR-6716-5p, hsa-miR-6720-5p,
hsa-miR-6721-5p, hsa-miR-6722-3p, hsa-miR-6726-5p, hsa-miR-6730-5p, hsa-miR-6731-5p, hsa-miR-6732-5p, hsa-miR-6733-5p, hsa-miR-6734-3p, hsa-miR-6734-5p, hsa-miR-6737-3p, hsa-miR-6737-5p, hsa-miR-6738-5p, hsa-miR-6739-5p, hsa-miR-6740-5p, hsa-miR-6741-3p, hsa-miR-6742-5p, hsa-miR-6743-5p, hsa-miR-6745, hsa-miR-6747-5p, hsa-miR-6748-3p, hsa-miR-6748-5p, hsa-miR-6749-3p, hsa-miR-675-5p, hsa-miR-6750-5p, hsa-miR-6751-5p,
hsa-miR-6752-3p, hsa-miR-6752-5p, hsa-miR-6753-3p, hsa-miR-6754-5p, hsa-miR-6756-3p, hsa-miR-6756-5p, hsa-miR-6757-3p, hsa-miR-6758-5p, hsa-miR-6760-5p, hsa-miR-6762-5p, hsa-miR-6764-5p, hsa-miR-6765-5p, hsa-miR-6766-5p, hsa-miR-6768-5p, hsa-miR-6769a-3p, hsa-miR-6769a-5p, hsa-miR-6769b-3p, hsa-miR-6769b-5p, hsa-miR-6770-3p, hsa-miR-6770-5p, hsa-miR-6774-5p, hsa-miR-6775-3p, hsa-miR-6778-3p, hsa-miR-6778-5p, hsa-miR-6780a-3p,
hsa-miR-6780b-5p, hsa-miR-6781-5p, hsa-miR-6782-5p, hsa-miR-6783-5p, hsa-miR-6785-5p, hsa-miR-6786-5p, hsa-miR-6788-5p, hsa-miR-6790-5p, hsa-miR-6791-3p, hsa-miR-6791-5p, hsa-miR-6792-3p, hsa-miR-6793-5p, hsa-miR-6794-5p, hsa-miR-6795-5p, hsa-miR-6796-3p, hsa-miR-6797-5p, hsa-miR-6798-5p, hsa-miR-6799-3p, hsa-miR-6799-5p, hsa-miR-6800-3p, hsa-miR-6803-5p, hsa-miR-6804-5p, hsa-miR-6806-5p, hsa-miR-6807-5p, hsa-miR-6808-5p,
hsa-miR-6809-3p, hsa-miR-6812-5p, hsa-miR-6815-5p, hsa-miR-6816-5p, hsa-miR-6817-3p, hsa-miR-6818-3p, hsa-miR-6818-5p, hsa-miR-6819-5p, hsa-miR-6820-5p, hsa-miR-6822-5p, hsa-miR-6824-5p, hsa-miR-6825-5p, hsa-miR-6827-5p, hsa-miR-6829-3p, hsa-miR-6832-3p, hsa-miR-6832-5p, hsa-miR-6833-3p, hsa-miR-6833-5p, hsa-miR-6834-5p, hsa-miR-6836-3p, hsa-miR-6837-5p, hsa-miR-6838-3p, hsa-miR-6838-5p, hsa-miR-6840-3p, hsa-miR-6842-3p,
hsa-miR-6842-5p, hsa-miR-6845-3p, hsa-miR-6845-5p, hsa-miR-6846-5p, hsa-miR-6848-5p, hsa-miR-6849-3p, hsa-miR-6851-5p, hsa-miR-6853-3p, hsa-miR-6853-5p, hsa-miR-6854-5p, hsa-miR-6855-3p, hsa-miR-6855-5p, hsa-miR-6856-5p, hsa-miR-6857-3p, hsa-miR-6859-5p, hsa-miR-6863, hsa-miR-6864-3p, hsa-miR-6864-5p, hsa-miR-6865-5p, hsa-miR-6866-3p, hsa-miR-6866-5p, hsa-miR-6867-3p, hsa-miR-6867-5p, hsa-miR-6868-3p, hsa-miR-6868-5p,
hsa-miR-6870-5p, hsa-miR-6871-5p, hsa-miR-6872-3p, hsa-miR-6873-3p, hsa-miR-6873-5p, hsa-miR-6875-3p, hsa-miR-6877-5p, hsa-miR-6878-5p, hsa-miR-6880-5p, hsa-miR-6881-3p, hsa-miR-6882-5p, hsa-miR-6883-5p, hsa-miR-6885-3p, hsa-miR-6885-5p, hsa-miR-6887-5p, hsa-miR-6888-5p, hsa-miR-6889-3p, hsa-miR-6890-3p, hsa-miR-6891-5p, hsa-miR-6892-3p, hsa-miR-6893-3p, hsa-miR-6893-5p, hsa-miR-6894-5p, hsa-miR-6895-3p, hsa-miR-7-5p,
hsa-miR-708-3p, hsa-miR-708-5p, hsa-miR-7106-5p, hsa-miR-7107-3p, hsa-miR-7109-3p, hsa-miR-7109-5p, hsa-miR-7110-3p, hsa-miR-7110-5p, hsa-miR-7111-3p, hsa-miR-7111-5p, hsa-miR-7113-3p, hsa-miR-7113-5p, hsa-miR-7114-5p, hsa-miR-7150, hsa-miR-7151-3p, hsa-miR-7152-3p, hsa-miR-7154-3p, hsa-miR-7155-5p, hsa-miR-7157-3p, hsa-miR-7158-3p, hsa-miR-7161-5p, hsa-miR-744-5p, hsa-miR-7515, hsa-miR-759, hsa-miR-760,
hsa-miR-761, hsa-miR-762, hsa-miR-764, hsa-miR-765, hsa-miR-766-5p, hsa-miR-769-3p, hsa-miR-769-5p, hsa-miR-7703, hsa-miR-7706, hsa-miR-7844-5p, hsa-miR-7847-3p, hsa-miR-7852-3p, hsa-miR-7854-3p, hsa-miR-7855-5p, hsa-miR-7856-5p, hsa-miR-7977, hsa-miR-8052, hsa-miR-8054, hsa-miR-8055, hsa-miR-8061, hsa-miR-8062, hsa-miR-8064, hsa-miR-8066, hsa-miR-8068, hsa-miR-8070,
hsa-miR-8071, hsa-miR-8074, hsa-miR-8075, hsa-miR-8077, hsa-miR-8078, hsa-miR-8079, hsa-miR-8082, hsa-miR-8085, hsa-miR-8485, hsa-miR-873-3p, hsa-miR-873-5p, hsa-miR-875-5p, hsa-miR-876-3p, hsa-miR-877-3p, hsa-miR-877-5p, hsa-miR-887-3p, hsa-miR-889-3p, hsa-miR-889-5p, hsa-miR-891a-3p, hsa-miR-892b, hsa-miR-9-3p, hsa-miR-9-5p, hsa-miR-920, hsa-miR-922, hsa-miR-924,
hsa-miR-92a-1-5p, hsa-miR-92a-2-5p, hsa-miR-92a-3p, hsa-miR-92b-3p, hsa-miR-93-3p, hsa-miR-93-5p, hsa-miR-936, hsa-miR-940, hsa-miR-944, hsa-miR-9500, hsa-miR-96-5p, hsa-miR-98-3p, hsa-miR-98-5p, hsa-miR-99a-5p, hsa-miR-99b-3p, hsa-miR-99b-5p
